BORCS8-MEF2B (BORCS8-MEF2B readthrough)
Homo sapiens, ChEA3 tissue library, muscle

Content: genes co-expressed with the factor in samples of this tissue

Co-expressed genes (300):
TMEM222, POLR2E, ACD, SNAPC2, RER1, SIRT6, URM1, STX10, RHOG, RELA, MOSPD3, TRMT61A, ADISSP, YIPF3, CHMP1A, JOSD2, ZFPL1, CSNK1G2, C11orf68, KXD1, RBCK1, IKBKG, RPUSD1, MGAT1, UBTD1,
GNB2, GPR108, WIPI2, RAB35, LIME1, ZNF598, ZDHHC8, UBE2J2, PPDPF, MAPK11, B4GALT2, RFNG, MAPK3, OTUD5, ABHD8, ABHD14B, RPS6KA4, RING1, TEX261, SNX8, SRM, TMEM256-PLSCR3, TMEM115, RAB5C, MPG,
GRINA, GAS2L1, FBXL6, CAPZB, FKBP8, STX5, TPRA1, SDF4, TRIR, COASY, TAF6, FAM174C, SLC35B2, ZMYND19, PLPPR2, ARHGDIA, ENKD1, PEPD, RRAGA, TRAPPC14, ALG3, SLC45A1, TMEM250, KPTN, RMDN3,
SRPRA, TFE3, TRADD, INTS15, RAB24, CFAP184, SLC10A3, AKT1S1, GPX1, SIGIRR, AP2A1, SLC61A1, MTX1, CIB1, BTBD2, SLC35C1, CXXC1, NCLN, GNL1, ABHD17A, TICAM1, RP4-583P15.15, HEBP1, UBE2I, SLC9A1,
AGPAT1, MINK1, R3HDM4, ZDHHC1, SLC39A13, TPD52L2, DCTD, BAX, RBM42, GFUS, PKN1, UBALD1, CTU2, EMD, PPP1R11, GPR137, TRAPPC1, CAPN1, ETHE1, RNH1, POLR2L, RAB11B, DNLZ, NDOR1, GLI4,
CAPNS1, MZT2B, ZNF581, RAB7A, GNAI2, LMF2, ELK1, ENTR1, RRAS, GMPPA, MLF2, SSH3, SHKBP1, ATP6V0C, CORO1B, SCAMP4, RNPEP, CLPTM1, SORBS3, DRAP1, PIP5K1C, WIZ, GUK1, SSNA1, SMPD1,
MMP17, RPL28, TMEM240, OXLD1, PIP4P1, CDIPT, ZDHHC18, ZNF580, GGACT, CANT1, TOX2, SLC38A12, MAPK7, COPS6, TPRG1L, C17orf100, TSPAN4, DDX49, SZRD1, KLF16, AC004967.7, SMIM29, RAC1, MED29, MXD4,
GJD3, TMEM214, TMEM184B, RNF187, SLC35H1, SLC75A1, PLD2, EMC8, TRAF7, KLHL17, WDR46, THAP8, MEPCE, TSPAN17, ARMC7, NADK, RRP9, AP2S1, GORASP2, TSSK6, TRIM26, PAXX, RASSF1, INAFM1, RAB13,
TMEM39B, ARF5, METTL13, DDA1, TRIP6, PLBD2, PGLS, FLYWCH2, SNX17, CCDC137, COPE, PEX16, SYDE1, ZYX, CARD19, C1QTNF12, DXO, EFEMP2, SLC39A3, ENTREP3, POLD4, ZNF408, MAP1S, NPR2, HS1BP3,
GIPC1, TARBP2, FAM167B, C8orf82, FPGS, YIF1A, CCDC85B, KDELR1, SLC52A2, NAT9, DPM2, NME3, RCE1, TSPO, TNFRSF1A, ZGLP1, SCAMP3, GMEB2, ARSA, SPATC1L, ZDHHC5, IKBKGP1, TSSK5P, SNX12, NAGLU,
NUCB1, RNF26, SLC29A3, MAP1LC3A, CYB5R3, RAB11FIP5, GAA, IRAK1, SCO2, RUSC1, B3GAT3, NCDN, YKT6, TRABD, SLC39A1, PHF1, FBRS, MCAT, CRTC2, MAN2B1, IDUA, UBE2Q1, CCDC71, ABC13-48559800H2.1, TREX2,
OGFR, RGS19, RANBP3, MEN1, SAXO4, MYDGF, SF3B4, BRI3, TAGLN2, GDPD3, G6PD, RABAC1, DOHH, SCAF1, AIP, PRKCSH, PRAF2, MROH6, DAP, PTMS, INTS5, SMPD2, ZNF319, YIF1B, PI4K2A
